GO term: protein insertion into ER membrane by stop-transfer membrane-anchor sequence
Species: Xenopus tropicalis
Database: Gene Ontology annotations
Description: A process of protein insertion into the endoplasmic reticulum (ER) membrane in which stop-transfer membrane-anchor sequences become an ER membrane spanning helix.
Identifier: GO:0045050
Synonyms: protein insertion into endoplasmic reticulum membrane by stop-transfer membrane-anchor sequence; protein insertion into ER membrane, stop-transfer membrane-anchor sequence mediated; protein-endoplasmic reticulum insertion by stop-transfer membrane-anchor sequence; protein-ER insertion by stop-transfer membrane-anchor sequence; stop-transfer membrane-anchor sequence mediated protein insertion into ER membrane
Parent terms: is a protein insertion into ER membrane
Aspect: biological process
Evidence codes: IBA biological aspect of ancestor; ISS sequence or structural similarity

Genes annotated directly (2):
- emc9 (ER membrane protein complex subunit 9): involved in, IBA
- emc8 (ER membrane protein complex subunit 8): involved in, IBA

Genes annotated directly: acts upstream of or within, ISS (6):
- emc10 (ER membrane protein complex subunit 10)
- emc2 (ER membrane protein complex subunit 2)
- emc4 (ER membrane protein complex subunit 4)
- emc6 (ER membrane protein complex subunit 6)
- emc7 (ER membrane protein complex subunit 7)
- mmgt1 (membrane magnesium transporter 1)
